Organism: Mus musculus
Source: TFLink, small- and large-scale evidence (part 1 of 4)

Targets (13772):
1110004F10Rik 1600014C23Rik 1700001O22Rik 1700003F12Rik 1700010I14Rik 1700013G24Rik 1700018B08Rik 1700020L13Rik 1700025B11Rik 1700029H14Rik 1700031F05Rik 1700056E22Rik 1700064H15Rik 1700069L16Rik 1700102P08Rik 1700109H08Rik 1700113H08Rik 1810010H24Rik 1810024B03Rik 1810049J17Rik 1810062G17Rik 2010109A12Rik 2010315B03Rik 2200002D01Rik 2210016L21Rik
2210418O10Rik 2310009B15Rik 2310022A10Rik 2310033P09Rik 2310057M21Rik 2310061I04Rik 2410002F23Rik 2410137M14Rik 2510039O18Rik 2610008E11Rik 2610021A01Rik 2610318N02Rik 2700049A03Rik 2810021J22Rik 2810408A11Rik 3110001I22Rik 3110070M22Rik 3110082J24Rik 3300002I08Rik 4833439L19Rik 4921504E06Rik 4921524L21Rik 4930404H24Rik 4930408O17Rik 4930442H23Rik
4930444P10Rik 4930447C04Rik 4930503L19Rik 4930507D05Rik 4930518I15Rik 4930519G04Rik 4930519P11Rik 4930522L14Rik 4930523C07Rik 4930524J08Rik 4930535I16Rik 4930550C14Rik 4930556J24Rik 4930558K02Rik 4930579F01Rik 4931422A03Rik 4933406P04Rik 4933424G06Rik 4933427D06Rik 4933427D14Rik 4933428G20Rik 4933430I17Rik 5730522E02Rik 5930422O12Rik 6330409D20Rik
6430548M08Rik 6430550D23Rik 6820408C15Rik 8030441M13Rik 8030474K03Rik 9130213A22Rik 9130230L23Rik 9230112D13Rik 9430015G10Rik 9430097D07Rik 9530068E07Rik A130051J06Rik A130057D12Rik A1cf A230052G05Rik A2m A330017A19Rik A430033K04Rik A4galt A530016L24Rik A530084C06Rik A630001G21Rik A630023A22Rik A630076J17Rik A630095N17Rik
A730015C16Rik A730049H05Rik A730061H03Rik A730071L15Rik A830005F24Rik A830031A19Rik A930002H24Rik A930004D18Rik A930033H14Rik AA474408 AA986860 Aaas Aacs Aadac Aadat Aagab Aak1 Aamdc Aamp Aanat Aar2 Aard Aars1 Aars2 Aarsd1
Aasdh Aasdhppt Aatf Aatk Abat Abca1 Abca14 Abca16 Abca17 Abca2 Abca3 Abca4 Abca5 Abca6 Abca7 Abca8a Abca8b Abcb10 Abcb1a Abcb1b Abcb4 Abcb6 Abcb7 Abcb8 Abcb9
Abcc1 Abcc10 Abcc2 Abcc3 Abcc4 Abcc5 Abcc6 Abcc8 Abcd1 Abcd3 Abcd4 Abce1 Abcf1 Abcf2 Abcf3 Abcg1 Abcg2 Abcg4 Abcg5 Abcg8 Abhd10 Abhd11 Abhd12 Abhd13 Abhd14a
Abhd14b Abhd15 Abhd16a Abhd17a Abhd17b Abhd17c Abhd18 Abhd2 Abhd3 Abhd4 Abhd5 Abhd6 Abhd8 Abi1 Abi2 Abi3 Abitram Abl1 Abl2 Ablim1 Ablim2 Abo Abr Abraxas1 Abraxas2
Abt1 Abtb1 Abtb2 Abtb3 Acaa1a Acaa1b Acaa2 Acaca Acacb Acad10 Acad11 Acad12 Acad8 Acad9 Acadl Acadm Acads Acadsb Acap2 Acap3 Acat1 Acat2 Acat3 Acbd3 Acbd4
Acbd5 Acbd6 Acbd7 Accs Accsl Acd Ace Acer2 Acer3 Ache Acin1 Ackr3 Ackr4 Ackr5 Acly Acmsd Aco1 Aco2 Acot1 Acot11 Acot12 Acot13 Acot2 Acot4 Acot6
Acot7 Acot8 Acot9 Acox1 Acox2 Acox3 Acoxl Acp1 Acp2 Acp3 Acp4 Acp5 Acp6 Acrbp Acsf2 Acsf3 Acsl1 Acsl3 Acsl4 Acsl5 Acsl6 Acsm1 Acsm3 Acsm5 Acss1
Acss2 Acss3 Acta1 Actb Actg1 Actl6a Actl6b Actn1 Actn2 Actn3 Actn4 Actr10 Actr1a Actr1b Actr2 Actr3 Actr3b Actr5 Actr6 Actr8 Acvr1 Acvr1b Acvr1c Acvr2a Acvr2b
Acvrl1 Acy1 Acy3 Acyp1 Ada Adad2 Adam10 Adam11 Adam15 Adam17 Adam19 Adam1b Adam22 Adam23 Adam26a Adam28 Adam32 Adam33 Adam5 Adam8 Adam9 Adamts1 Adamts10 Adamts12 Adamts15
Adamts17 Adamts18 Adamts19 Adamts2 Adamts20 Adamts3 Adamts4 Adamts6 Adamts7 Adamts8 Adamts9 Adamtsl1 Adamtsl2 Adamtsl3 Adamtsl4 Adamtsl5 Adap1 Adap2 Adar Adarb1 Adarb2 Adat1 Adat2 Adat3 Adck1
Adck2 Adck5 Adcy1 Adcy10 Adcy3 Adcy5 Adcy7 Adcy8 Adcy9 Adcyap1r1 Add1 Add3 Adgra1 Adgra2 Adgra3 Adgrb1 Adgrb3 Adgre5 Adgrf3 Adgrg1 Adgrg5 Adgrg6 Adgrl1 Adgrl2 Adgrl3
Adgrl4 Adgrv1 Adh1 Adh4 Adh5 Adh6a Adh7 Adhfe1 Adi1 Adig Adipor1 Adipor2 Adk Adm Adnp Adnp2 Ado Adora1 Adora2a Adora2b Adpgk Adprh Adprhl1 Adprm Adprs
Adra1a Adra1b Adra1d Adra2b Adrb1 Adrb2 Adrm1 Adsl Adss1 Adss2 Adtrp Aebp1 Aebp2 Aen Afap1 Afap1l1 Afap1l2 Afdn Aff1 Aff4 Afg1l Afg2a Afg3l1 Afg3l2 Afm
Afmid Afp Aftph Agap1 Agap3 Agbl2 Agbl3 Agbl5 Agfg1 Agfg2 Aggf1 Agk Agl Agmat Ago1 Ago2 Ago3 Ago4 Agpat1 Agpat2 Agpat3 Agpat4 Agpat5 Agps Agrn
Agrp Agt Agtpbp1 Agtr1a Agtrap Agxt Agxt2 Ahctf1 Ahcy Ahcyl1 Ahcyl2 Ahdc1 Ahi1 Ahnak Ahnak2 Ahrr Ahsa1 Ahsa2 Ahsg AI182371 AI854703 AI987944 Aida Aif1l Aifm1
Aifm2 Aifm3 Aig1 Aim2 Aimp1 Aimp2 Aire Airim Ajap1 Ajm1 Ajuba Ak1 Ak2 Ak3 Ak4 Ak6 Ak7 Ak8 Ak9 Akain1 Akap1 Akap10 Akap11 Akap12 Akap13
Akap17b Akap5 Akap7 Akap8 Akap8l Akap9 Akip1 Akirin1 Akirin2 Akr1a1 Akr1b1 Akr1b10 Akr1b8 Akr1c12 Akr1c13 Akr1c14 Akr1c19 Akr1c20 Akr1c6 Akr1d1 Akr1e1 Akr7a5 Akt1 Akt1s1 Akt2
Akt3 Aktip Alad Alas1 Alb Albfm1 Alcam Aldh16a1 Aldh18a1 Aldh1a1 Aldh1a2 Aldh1a3 Aldh1a7 Aldh1b1 Aldh1l1 Aldh1l2 Aldh2 Aldh3a2 Aldh3b1 Aldh4a1 Aldh5a1 Aldh6a1 Aldh7a1 Aldh8a1 Aldh9a1
Aldoa Aldob Aldoc Alg1 Alg10 Alg11 Alg12 Alg13 Alg14 Alg2 Alg3 Alg5 Alg6 Alg8 Alg9 Alk Alkal2 Alkbh1 Alkbh2 Alkbh3 Alkbh4 Alkbh5 Alkbh6 Alkbh7 Alkbh8
Alms1 Alox12b Alox8 Aloxe3 Alpk1 Alpk3 Alpl Als2 Als2cl Alx3 Alyref Alyref2 Amacr Ambn Ambp Ambra1 Amd1 Amdhd1 Amdhd2 Amer1 Amer3 Amfr Amh Amhr2 Amigo2
Amigo3 Ammecr1 Ammecr1l Amn1 Amot Amotl1 Amotl2 Ampd2 Ampd3 Amph Amt Amy1 Amz1 Amz2 Anapc1 Anapc10 Anapc11 Anapc13 Anapc15 Anapc16 Anapc2 Anapc4 Anapc5 Anapc7 Ang
Angel1 Angel2 Angpt1 Angpt2 Angptl1 Angptl2 Angptl3 Angptl4 Angptl8 Ank Ank1 Ank2 Ank3 Ankef1 Ankfy1 Ankhd1 Ankib1 Ankk1 Ankle1 Ankle2 Ankmy2 Ankra2 Ankrd10 Ankrd11 Ankrd12
Ankrd13a Ankrd13b Ankrd13c Ankrd13d Ankrd16 Ankrd17 Ankrd2 Ankrd24 Ankrd26 Ankrd27 Ankrd28 Ankrd29 Ankrd33b Ankrd34b Ankrd34c Ankrd35 Ankrd37 Ankrd39 Ankrd40 Ankrd40cl Ankrd42 Ankrd44 Ankrd45 Ankrd46 Ankrd50
Ankrd52 Ankrd54 Ankrd55 Ankrd6 Ankrd60 Ankrd63 Ankrd68 Ankrd9 Anks1 Anks1b Anks3 Anks4b Anks6 Ankzf1 Anln Ano1 Ano10 Ano4 Ano5 Ano6 Ano7 Ano8 Ano9 Anp32a Anp32b
Anp32e Anpep Antkmt Antxr1 Antxrl Anxa11 Anxa2 Anxa2r2 Anxa3 Anxa4 Anxa5 Anxa6 Anxa9 Aoc1l3 Aox1 Aox3 Ap1ar Ap1b1 Ap1g1 Ap1g2 Ap1m1 Ap1s1 Ap1s2 Ap1s3 Ap2a1
Ap2a2 Ap2b1 Ap2m1 Ap2s1 Ap3b1 Ap3d1 Ap3m1 Ap3m2 Ap3s1 Ap3s2 Ap4e1 Ap4m1 Ap4s1 Ap5b1 Ap5m1 Ap5s1 Ap5z1 Apaf1 Apba1 Apba2 Apba3 Apbb1 Apbb1ip Apbb2 Apbb3
Apc Apc2 Apcdd1 Apeh Apela Apex1 Apex2 Aph1a Aph1b Aph1c Api5 Aplf Aplp2 Apmap Apoa1 Apoa2 Apoa5 Apob Apobec1 Apobec2 Apobec3 Apobr Apoc1 Apoc2 Apoc3
Apoc4 Apod Apoe Apof Apoh Apol6 Apol7a Apold1 Apoo Apool App Appbp2 Appl1 Appl2 Aprt Aptx Aqp1 Aqp11 Aqp3 Aqp5 Aqp7 Aqp8 Aqp9 Aqr Ar
Araf Arap1 Arap2 Arap3 Arb2a Arc Arcn1 Areg Arel1 Arf1 Arf2 Arf3 Arf4 Arf5 Arf6 Arfgap1 Arfgap2 Arfgap3 Arfgef1 Arfgef2 Arfgef3 Arfip1 Arfip2 Arfrp1 Arg1
Arg2 Arglu1 Arhgap1 Arhgap10 Arhgap11a Arhgap12 Arhgap17 Arhgap18 Arhgap19 Arhgap21 Arhgap22 Arhgap23 Arhgap24 Arhgap26 Arhgap27 Arhgap28 Arhgap29 Arhgap30 Arhgap31 Arhgap32 Arhgap33 Arhgap35 Arhgap36 Arhgap39 Arhgap4
Arhgap42 Arhgap44 Arhgap45 Arhgap6 Arhgap8 Arhgdia Arhgdig Arhgef1 Arhgef10 Arhgef10l Arhgef11 Arhgef12 Arhgef15 Arhgef16 Arhgef17 Arhgef18 Arhgef19 Arhgef2 Arhgef25 Arhgef26 Arhgef28 Arhgef37 Arhgef39 Arhgef4 Arhgef40
Arhgef5 Arhgef6 Arhgef7 Arhgef9 Arid1a Arid1b Arid2 Arid3a Arid3b Arid4a Arid4b Arid5a Arid5b Arih1 Arih2 Ark2n Arl1 Arl10 Arl13b Arl14ep Arl15 Arl16 Arl2 Arl2bp Arl3
Arl4a Arl4c Arl4d Arl5a Arl5b Arl6 Arl6ip1 Arl6ip4 Arl6ip5 Arl6ip6 Arl8a Arl8b Arl9 Armc1 Armc10 Armc2 Armc5 Armc6 Armc7 Armc8 Armc9 Armcx1 Armcx2 Armcx4 Armcx5
Armh1 Armh3 Armh4 Arnt Arpc1a Arpc1b Arpc2 Arpc3 Arpc4 Arpc5 Arpc5l Arpin Arpp19 Arpp21 Arrb1 Arrdc1 Arrdc2 Arrdc3 Arrdc4 Arsa Arsb Arsg Arsi Arsk Art1
Art3 Art5 Artn Arv1 Arvcf Arx As3mt Asah1 Asap1 Asap2 Asap3 Asb1 Asb13 Asb15 Asb16 Asb2 Asb3 Asb4 Asb6 Asb7 Asb8 Ascc1 Ascc2 Ascc3 Ascl1
Ascl2 Ascl4 Asf1a Asf1b Asgr1 Asgr2 Ash1l Ash2l Asic3 Asic4 Asic5 Asl Asns Asnsd1 Aspa Aspdh Asph Asphd1 Aspm Aspscr1 Asrgl1 Ass1 Aste1 Astl Astn2
Asxl1 Asxl2 Asxl3 Atad1 Atad2 Atad2b Atad3a Atad5 Atat1 Ate1 Atf1 Atf2 Atf3 Atf4 Atf5 Atf6 Atf7 Atf7ip Atf7ip2 Atg10 Atg101 Atg12 Atg13 Atg14 Atg16l1
Atg16l2 Atg2a Atg2b Atg3 Atg4a Atg4b Atg4c Atg4d Atg5 Atg7 Atg9a Atg9b Atic Atl1 Atl2 Atl3 Atm Atmin Atn1 Atoh1 Atoh7 Atosa Atosb Atox1 Atp10b
Atp10d Atp11a Atp11b Atp11c Atp12a Atp13a1 Atp13a2 Atp13a3 Atp1a1 Atp1b1 Atp1b2 Atp1b3 Atp23 Atp2a2 Atp2b1 Atp2b2 Atp2b4 Atp2c1 Atp2c2 Atp4a Atp5f1a Atp5f1b Atp5f1c Atp5f1d Atp5f1e
Atp5if1 Atp5mc1 Atp5mc2 Atp5mc3 Atp5me Atp5mf Atp5mg Atp5mj Atp5mk Atp5pb Atp5pd Atp5pf Atp5po Atp6ap1 Atp6ap2 Atp6v0a1 Atp6v0a2 Atp6v0a4 Atp6v0b Atp6v0c Atp6v0d1 Atp6v0e Atp6v0e2 Atp6v1a Atp6v1b2
Atp6v1c1 Atp6v1c2 Atp6v1d Atp6v1f Atp6v1g1 Atp6v1g2 Atp6v1h Atp7a Atp7b Atp8a1 Atp8a2 Atp8b1 Atp8b2 Atp8b3 Atp8b5 Atp9a Atp9b Atpaf1 Atpaf2 Atpsckmt Atr Atraid Atrip Atrn Atrnl1
Atrx Atxn1 Atxn10 Atxn1l Atxn2 Atxn2l Atxn3 Atxn7 Atxn7l1 Atxn7l2 Atxn7l3 Atxn7l3b AU015836 AU040320 AU041133 Auh Aunip Aup1 Aurka Aurkaip1 Aurkb Aurkc Auts2 Avil Avl9
Avpi1 AW551984 AW554918 Awat2 Axdnd1 Axin1 Axin2 Axl Azgp1 Azi2 Azin1 B230217C12Rik B230307C23Rik B2m B3galnt1 B3galnt2 B3galt1 B3galt6 B3gat3 B3glct B3gnt3 B3gnt5 B3gnt7 B3gnt9 B430218F22Rik
B4galnt1 B4galnt2 B4galnt3 B4galnt4 B4galt1 B4galt2 B4galt3 B4galt4 B4galt5 B4galt6 B4galt7 B4gat1 B930094E09Rik B9d1 B9d2 Baat Babam1 Babam2 Bacc1 Bace1 Bace2 Bach1 Bach2 Bad Bag1
Bag2 Bag3 Bag4 Bag5 Bag6 Bahcc1 Bahd1 Baiap2 Baiap2l1 Baiap2l2 Baiap3 Bak1 Bambi Banf1 Banp Bap1 Bard1 Barhl1 Barhl2 Barx1 Barx2 Basp1 Batf2 Bax Baz1a
Baz1b Baz2a Baz2b BB014433 BB019430 Bbc3 Bbip1 Bbof1 Bbox1 Bbs1 Bbs10 Bbs2 Bbs4 Bbs5 Bbs7 Bbs9 Bbx BC024978 BC025920 BC030500 BC034090 BC049762 BC106179 Bcam Bcan
Bcap29 Bcap31 Bcar1 Bcar3 Bcas1 Bcas2 Bcas3 Bcat1 Bcat2 Bccip Bcdin3d Bche Bckdha Bckdhb Bckdk Bcl10 Bcl11a Bcl11b Bcl2 Bcl2l1 Bcl2l11 Bcl2l12 Bcl2l13 Bcl2l14 Bcl2l2
Bcl3 Bcl6 Bcl7a Bcl7b Bcl7c Bcl9 Bcl9l Bclaf1 Bclaf3 Bco1 Bcor Bcorl1 Bcr Bcs1l Bdh1 Bdh2 Bdkrb1 Bdkrb2 Bdnf Becn1 Bend3 Bend4 Bend5 Bend6 Bend7
Best1 Bet1 Bet1l Bfar Bhlha15 Bhlhb9 Bhlhe40 Bhlhe41 Bhmt Bhmt2 Bicd2 Bicdl1 Bicdl2 Bicral Bid Bik Bin1 Bin3 Birc2 Birc3 Birc5 Birc6 Bivm Blcap Blm
Blmh Blnk Bloc1s1 Bloc1s2 Bloc1s3 Bloc1s4 Bloc1s5 Bloc1s6 Bltp1 Bltp3b Blvra Blvrb Blzf1 Bmal1 Bmf Bmi1 Bmp1 Bmp2 Bmp2k Bmp4 Bmp6 Bmp7 Bmp8a Bmp8b Bmper
Bmpr1a Bmpr1b Bmpr2 Bms1 Bmyc Bnc2 Bnip1 Bnip2 Bnip3 Bnip3l Bnipl Boc Bod1 Bod1l Bok Bola1 Bola2 Bola3 Boll Bop1 Bora Borcs5 Borcs6 Borcs7 Borcs8
Bpgm Bphl Bpifb4 Bpifb5 Bpnt1 Bpnt2 Bptf Braf Brap Brat1 Brca1 Brca2 Brcc3 Brd1 Brd10 Brd2 Brd3 Brd4 Brd7 Brd8 Brd9 Brdt Brf1 Brf2 Bri3
Bri3bp Brinp1 Brinp2 Brinp3 Brip1 Brix1 Brk1 Brme1 Brms1 Brms1l Brox Brpf1 Brpf3 Brsk1 Brsk2 Brwd1 Brwd3 Bscl2 Bsdc1 Bsg Bspry Bst2 Bsx Btaf1 Btbd1
Btbd10 Btbd16 Btbd17 Btbd18 Btbd19 Btbd2 Btbd3 Btbd6 Btbd7 Btbd8 Btbd9 Btd Btf3 Btf3l4 Btg1 Btg2 Btg3 Btn1a1 Btn2a2 Btnl10 Btrc Bub1 Bub1b Bub3 Bud13
Bud23 Bud31 Bysl Bzw1 Bzw2 C130032M10Rik C1d C1galt1 C1galt1c1 C1qb C1qbp C1ql1 C1ql2 C1ql4 C1qtnf1 C1qtnf12 C1qtnf4 C1qtnf6 C1qtnf9 C1ra C1rb C1rl C1s1 C2cd2 C2cd2l
C2cd3 C2cd4b C2cd4c C2cd5 C3 C4bp C6 C730034F03Rik C87499 C8a C8b C8g C9 Ca10 Ca11 Ca12 Ca13 Ca14 Ca2 Ca3 Ca5a Ca7 Ca8 Ca9 Caap1
Cab39 Cab39l Cabcoco1 Cabin1 Cables1 Cables2 Cabp1 Cabp5 Cabp7 Cabyr Cacfd1 Cachd1 Cacna1a Cacna1b Cacna1c Cacna1d Cacna1e Cacna1g Cacna1h Cacna1i Cacna1s Cacna2d1 Cacna2d2 Cacna2d3 Cacnb1
Cacnb2 Cacnb3 Cacnb4 Cacng1 Cacng2 Cacng3 Cacng5 Cacng6 Cactin Cacul1 Cacybp Cad Cadm1 Cadm2 Cadm3 Cadm4 Cadps2 Cage1 Calb1 Calb2 Calca Calcoco1 Calcoco2 Calcr Calcrl
Cald1 Calhm2 Calhm5 Calhm6 Calm1 Calm2 Calm3 Caln1 Calr Calr3 Calr4 Calu Camk1 Camk1d Camk2b Camk2d Camk2g Camk2n1 Camk2n2 Camkk2 Camkmt Camkv Caml Camsap1 Camsap2
Camta1 Camta2 Cand1 Cant1 Canx Cap1 Capn1 Capn10 Capn12 Capn15 Capn2 Capn3 Capn5 Capn7 Capn9 Capns1 Caprin1 Caprin2 Caps2 Capsl Capza1 Capza2 Capzb Card10 Card19
Card9 Carf Carhsp1 Carinh Carm1 Carmil1 Carmil3 Carnmt1 Cars1 Cars2 Cartpt Casc3 Casd1 Cask Caskin2 Casp16 Casp2 Casp3 Casp4 Casp6 Casp7 Casp8 Casp8ap2 Casp9 Casq1
Casr Cass4 Cast Castor1 Castor2 Casz1 Cat Catip Catsper2 Catsperd Catspere2 Catsperg1 Catsperh Cav1 Cav2 Cavin1 Cavin3 Cbarp Cbfa2t2 Cbfa2t3 Cbfb Cbl Cblb Cblc Cbll1
Cbln1 Cbln2 Cbln3 Cbr1 Cbr1b Cbr3 Cbr4 Cbs Cbx1 Cbx2 Cbx4 Cbx5 Cbx6 Cbx7 Cbx8 Cby1 Cc2d1a Cc2d1b Cc2d2a Ccar1 Ccar2 Ccbe1 Ccdc102a Ccdc107 Ccdc110
Ccdc112 Ccdc116 Ccdc117 Ccdc12 Ccdc120 Ccdc121 Ccdc122 Ccdc124 Ccdc126 Ccdc127 Ccdc13 Ccdc134 Ccdc136 Ccdc137 Ccdc138 Ccdc141 Ccdc146 Ccdc148 Ccdc15 Ccdc150 Ccdc157 Ccdc158 Ccdc159 Ccdc160 Ccdc162
Ccdc163 Ccdc166 Ccdc167 Ccdc17 Ccdc171 Ccdc174 Ccdc177 Ccdc178 Ccdc18 Ccdc180 Ccdc181 Ccdc184 Ccdc185 Ccdc186 Ccdc188 Ccdc191 Ccdc192 Ccdc25 Ccdc28a Ccdc28b Ccdc3 Ccdc30 Ccdc32 Ccdc33 Ccdc34
Ccdc38 Ccdc39 Ccdc40 Ccdc42 Ccdc43 Ccdc47 Ccdc50 Ccdc51 Ccdc57 Ccdc59 Ccdc6 Ccdc61 Ccdc62 Ccdc63 Ccdc66 Ccdc68 Ccdc69 Ccdc71 Ccdc71l Ccdc73 Ccdc74a Ccdc77 Ccdc78 Ccdc8 Ccdc80
Ccdc82 Ccdc83 Ccdc85a Ccdc85b Ccdc85c Ccdc86 Ccdc87 Ccdc88a Ccdc88c Ccdc9 Ccdc90b Ccdc91 Ccdc92 Ccdc92b Ccdc93 Ccdc97 Ccdc9b Ccer1 Cchcr1 Ccin Cckbr Ccl2 Ccl20 Ccl25 Ccl27a
Ccl9 Ccm2 Ccn1 Ccn2 Ccna1 Ccna2 Ccnb1 Ccnb1ip1 Ccnb2 Ccnc Ccnd1 Ccnd2 Ccnd3 Ccndbp1 Ccne1 Ccne2 Ccnf Ccng1 Ccng2 Ccnh Ccni Ccnj Ccnjl Ccnk Ccnl1
Ccnl2 Ccno Ccnq Ccnt1 Ccnt2 Ccny Ccnyl1 Ccp110 Ccpg1 Ccr10 Ccr5 Ccr9 Ccs Ccsap Ccser2 Cct2 Cct3 Cct4 Cct5 Cct6b Cct7 Cct8 Ccz1 Cd109 Cd151
Cd160 Cd164 Cd164l2 Cd180 Cd1d1 Cd2 Cd200 Cd200r1 Cd209f Cd22 Cd244a Cd276 Cd2ap Cd2bp2 Cd300c Cd300lg Cd302 Cd34 Cd37 Cd38 Cd3e Cd44 Cd46 Cd47 Cd55
Cd59a Cd59b Cd63 Cd68 Cd69 Cd72 Cd79a Cd80 Cd81 Cd82 Cd84 Cd9 Cd99l2 Cda Cdadc1 Cdan1 Cdc123 Cdc14a Cdc14b Cdc16 Cdc20 Cdc23 Cdc25a Cdc25b Cdc25c
Cdc26 Cdc27 Cdc34 Cdc37 Cdc37l1 Cdc40 Cdc42 Cdc42bpa Cdc42bpb Cdc42bpg Cdc42ep1 Cdc42ep2 Cdc42ep3 Cdc42ep4 Cdc42se1 Cdc42se2 Cdc45 Cdc50a Cdc50b Cdc5l Cdc6 Cdc7 Cdc73 Cdca2 Cdca3
Cdca4 Cdca5 Cdca7 Cdca7l Cdca8 Cdcp1 Cdh1 Cdh10 Cdh11 Cdh18 Cdh2 Cdh22 Cdh23 Cdh24 Cdh3 Cdh4 Cdh5 Cdh6 Cdh7 Cdh8 Cdhr1 Cdhr4 Cdhr5 Cdin1 Cdip1
Cdipt Cdiptos Cdk1 Cdk10 Cdk11b Cdk12 Cdk13 Cdk14 Cdk15 Cdk16 Cdk17 Cdk18 Cdk19 Cdk2 Cdk20 Cdk2ap1 Cdk4 Cdk5 Cdk5r1 Cdk5r2 Cdk5rap1 Cdk5rap2 Cdk5rap3 Cdk6 Cdk7
Cdk8 Cdk9 Cdkal1 Cdkl1 Cdkl2 Cdkl3 Cdkl4 Cdkl5 Cdkn1a Cdkn1b Cdkn1c Cdkn2a Cdkn2aip Cdkn2b Cdkn2c Cdkn2d Cdkn3 Cdnf Cdo1 Cdon Cdpf1 Cdr2 Cdr2l Cdrt4 Cds1
Cds2 Cdt1 Cdv3 Cdx1 Cdx2 Cdyl Cdyl2 Ceacam1 Ceacam19 Cebpa Cebpb Cebpd Cebpe Cebpg Cebpz Cebpzos Cecr2 Cel Celf1 Celf2 Celf3 Celf4 Celf5 Celf6 Celsr1
Celsr2 Celsr3 Cemip Cemip2 Cenatac Cend1 Cenpa Cenpb Cenpc1 Cenpe Cenpf Cenph Cenpi Cenpk Cenpl Cenpn Cenpo Cenpp Cenps Cenpt Cenpu Cenpv Cenpw Cenpx Cep104
Cep112 Cep120 Cep126 Cep128 Cep131 Cep135 Cep152 Cep162 Cep164 Cep170 Cep170b Cep19 Cep192 Cep20 Cep250 Cep290 Cep295 Cep295nl Cep350 Cep41 Cep43 Cep44 Cep55 Cep57 Cep57l1
Cep63 Cep68 Cep70 Cep72 Cep76 Cep78 Cep83 Cep85 Cep85l Cep89 Cep95 Cep97 Cept1 Cer1 Cercam Cerk Cers1 Cers2 Cers4 Cers5 Cers6 Cert1 Ces1b Ces1c Ces1d
Ces1e Ces1f Ces1g Ces2a Ces2c Ces2e Ces3a Ces3b Cetn2 Cetn3 Cfap100 Cfap119 Cfap126 Cfap157 Cfap161 Cfap184 Cfap20 Cfap206 Cfap20dc Cfap210 Cfap221 Cfap251 Cfap298 Cfap300 Cfap36
Cfap410 Cfap44 Cfap45 Cfap46 Cfap52 Cfap53 Cfap54 Cfap57 Cfap58 Cfap61 Cfap69 Cfap74 Cfap77 Cfap91 Cfap97 Cfap97d1 Cfdp1 Cfh Cfhr1 Cfhr2 Cfhr4 Cfi Cfl1 Cfl2 Cflar
Cgas Cggbp1 Cgn Cgnl1 Cgref1 Cgrrf1 Chac1 Chac2 Chad Chadl Chaf1a Chaf1b Champ1 Chat Chchd1 Chchd10 Chchd2 Chchd2l2 Chchd3 Chchd4 Chchd5 Chchd6 Chchd7 Chd1 Chd1l
Chd2 Chd3 Chd4 Chd5 Chd6 Chd7 Chd8 Chd9 Chdh Chek1 Chek2 Cherp Chfr Chga Chic1 Chic2 Chid1 Chil3 Chka Chkb Chm Chmp1a Chmp1b2 Chmp2a Chmp2b
Chmp3 Chmp4b Chmp4c Chmp5 Chmp6 Chmp7 Chn1 Chn2 Chordc1 Chp1 Chp2 Chpf Chpf2 Chpt1 Chrac1 Chrd Chrdl2 Chrm3 Chrm5 Chrna4 Chrna7 Chrna9 Chrnb1 Chrnb2 Chrnb4
Chst10 Chst11 Chst12 Chst13 Chst14 Chst15 Chst2 Chst3 Chst5 Chst7 Chst8 Chst9 Chsy1 Chsy3 Chtf18 Chtf8 Chtop Chuk Churc1 Ciao1 Ciao2a Ciao2b Ciao3 Ciapin1 Ciart
Cib1 Cib2 Cibar1 Cibar2 Cic Cidea Cideb Cilk1 Cilp2 Cimap1b Cimap2 Cimip2a Cimip2b Cimip3 Cimip5 Cinp Cip2a Cipc Cirbp Cirsr Cisd1 Cisd2 Cisd3 Cish Cit
Cited1 Cited2 Cited4 Ciz1 Ckap2 Ckap2l Ckap4 Ckap5 Ckb Cklf Ckmt1 Cks1b Cks2 Clasp1 Clasrp Clba1 Clca4b Clcc1 Clcf1 Clcn2 Clcn3 Clcn4 Clcn5 Clcn6 Clcn7
Clcnka Cldn1 Cldn10 Cldn12 Cldn15 Cldn16 Cldn3 Cldn4 Cldn9 Cldnd1 Clec16a Clec2d Clec4f Clec4g Clgn Clhc1 Clic1 Clic4 Clint1 Clip1 Clip2 Clip3 Clk1 Clk2 Clk4
Clmp Cln3 Cln5 Cln6 Cln8 Clns1a Clock Clp1 Clpb Clpp Clpsl2 Clptm1 Clptm1l Clpx Clspn Clstn2 Clstn3 Clta Cltb Cltc Clu Cluh Clvs2 Clybl Cmas
Cmbl Cmc1 Cmc2 Cmc4 Cmip Cmklr1 Cmklr2 Cmpk1 Cmpk2 Cmss1 Cmtm3 Cmtm4 Cmtm6 Cmtm7 Cmtm8 Cmtr1 Cmtr2 Cmya5 Cnbd2 Cnbp Cndp2 Cnep1r1 Cnfn Cnih1 Cnih2
Cnih3 Cnih4 Cnksr1 Cnksr3 Cnmd Cnn2 Cnn3 Cnnm1 Cnnm2 Cnnm3 Cnnm4 Cnot1 Cnot10 Cnot11 Cnot12 Cnot2 Cnot3 Cnot4 Cnot6 Cnot6l Cnot7 Cnot8 Cnot9 Cnp Cnppd1
Cnpy1 Cnpy2 Cnpy3 Cnpy4 Cnr1 Cnr2 Cnrip1 Cnst Cntd1 Cntfr Cntln Cntn1 Cntn2 Cntnap1 Cntnap2 Cntnap3 Cntrl Cntrob Coa3 Coa4 Coa5 Coa6 Coa7 Coa8 Coasy
Cobl Cobll1 Cog1 Cog2 Cog3 Cog4 Cog5 Cog6 Cog7 Cog8 Coil Col11a1 Col12a1 Col13a1 Col14a1 Col16a1 Col18a1 Col1a1 Col1a2 Col22a1 Col23a1 Col26a1 Col27a1 Col28a1 Col2a1
Col4a1 Col4a2 Col5a1 Col5a3 Col6a1 Col6a2 Col6a3 Col7a1 Col8a1 Col8a2 Col9a3 Colec11 Colec12 Colgalt1 Colgalt2 Commd1 Commd10 Commd1b Commd2 Commd3 Commd4 Commd5 Commd6 Commd7 Commd8
Commd9 Comp Comt Comtd1 Cop1 Copa Copb1 Copb2 Cope Copg1 Copg2 Coprs Cops2 Cops3 Cops4 Cops5 Cops6 Cops7a Cops7b Cops8 Cops9 Copz1 Copz2 Coq10a Coq10b
Coq2 Coq3 Coq4 Coq5 Coq6 Coq7 Coq8a Coq8b Coq9 Corin Coro1a Coro1b Coro1c Coro2a Coro7 Cotl1 Cox10 Cox11 Cox14 Cox15 Cox16 Cox17 Cox18 Cox19 Cox20
Cox4i1 Cox5a Cox5b Cox5b-ps Cox6a1 Cox6a2 Cox6b1 Cox6b2 Cox6c Cox7a1 Cox7a2 Cox7a2l Cox7b Cox7b2 Cox7c Cox8a Coxfa4 Coxfa4l3 Cp Cpa2 Cpap Cpb2 Cpd Cpe Cpeb1
Cpeb2 Cpeb3 Cpeb4 Cped1 Cplane1 Cplx1 Cplx3 Cpm Cpn1 Cpn2 Cpne1 Cpne2 Cpne3 Cpne4 Cpne5 Cpne8 Cpne9 Cpox Cpped1 Cps1 Cpsf1 Cpsf2 Cpsf3 Cpsf4 Cpsf4l
Cpsf6 Cpsf7 Cpt1a Cpt1b Cpt1c Cpt2 Cptp Cpxm1 Cpz Cr1l Cr2 Crabp2 Cracd Cracdl Cracr2a Cracr2b Cradd Cramp1 Crat Crb1 Crb2 Crb3 Crbn Crcp Creb1
Creb3 Creb3l1 Creb3l2 Creb3l3 Creb3l4 Creb5 Crebl2 Crebrf Crebzf Creg1 Creld1 Creld2 Crem Crhr1 Crhr2 Crim1 Crip2 Cript Cripto Crisp2 Crispld2 Crk Crkl Crlf1 Crlf2
Crlf3 Crls1 Crmp1 Crnkl1 Crnn Crocc Crot Crp Crtac1 Crtap Crtc1 Crtc2 Crtc3 Crxos Cry1 Cry2 Cryab Cryba2 Cryba4 Crybb3 Crybg1 Crybg2 Crygc Cryge Crygn
Cryl1 Cryz Cryzl1 Cryzl2 Cs Csad Csdc2 Csde1 Cse1l Csf1 Csf3 Csgalnact1 Csgalnact2 Csk Csmd3 Csn3 Csnk1a1 Csnk1d Csnk1e Csnk1g1 Csnk1g2 Csnk1g3 Csnk2a1 Csnk2a2 Csnk2b
Cspg5 Cspp1 Csrnp2 Csrnp3 Csrp1 Csrp2 Csrp3 Cst13 Cst3 Cstad Cstb Cstdc1 Cstdc2 Cstf1 Cstf2 Cstf3 Ct47 Ctbp1 Ctbp2 Ctbs Ctc1 Ctcf Ctcfl Ctdnep1 Ctdp1
Ctdsp1 Ctdsp2 Ctdspl Ctdspl2 Ctf1 Cth Cthrc1 Ctif Ctla2b Ctnna1 Ctnna2 Ctnna3 Ctnnal1 Ctnnb1 Ctnnbip1 Ctnnbl1 Ctnnd1 Ctnnd2 Ctns Ctps1 Ctps2 Ctr9 Ctsa Ctsb Ctsc
Ctsd Ctsf Ctsh Ctsl Ctso Ctsw Ctsz Cttn Cttnbp2 Cttnbp2nl Ctu1 Ctu2 Ctxn1 Cuedc1 Cuedc2 Cul1 Cul2 Cul3 Cul4a Cul4b Cul5 Cul7 Cul9 Cuta Cutal
Cutc Cux1 Cux2 Cwc15 Cwc22 Cwc25 Cwc27 Cwf19l2 Cwh43 Cx3cl1 Cxadr Cxcl1 Cxcl10 Cxcl12 Cxcl14 Cxcl3 Cxcr3 Cxcr4 Cxxc1 Cxxc4 Cxxc5 Cyb561 Cyb561a3 Cyb561d1 Cyb561d2
Cyb5a Cyb5b Cyb5d1 Cyb5d2 Cyb5r1 Cyb5r2 Cyb5r3 Cyb5r4 Cyb5rl Cyba Cybb Cybc1 Cyc1 Cycs Cyct Cyfip1 Cyfip2 Cyhr1 Cyld Cyp11a1 Cyp1a1 Cyp1a2 Cyp1b1 Cyp20a1 Cyp24a1
Cyp26a1 Cyp26c1 Cyp27a1 Cyp27b1 Cyp2a12 Cyp2a22 Cyp2a5 Cyp2b10 Cyp2c23 Cyp2c37 Cyp2c39 Cyp2c67 Cyp2c68 Cyp2c70 Cyp2d10 Cyp2d22 Cyp2d26 Cyp2d9 Cyp2e1 Cyp2f2 Cyp2j5 Cyp2j6 Cyp2j9 Cyp2r1 Cyp2s1
Cyp2u1 Cyp2w1 Cyp39a1 Cyp3a13 Cyp3a25 Cyp3a57 Cyp46a1 Cyp4a32 Cyp4b1 Cyp4f13 Cyp4f14 Cyp4f15 Cyp4f17 Cyp4f40 Cyp4v3 Cyp4x1 Cyp51 Cyp7a1 Cyp7b1 Cyp8b1 Cyren Cyria Cyrib Cys1 Cysrt1
Cystm1 Cyth1 Cyth2 Cyth3 Cytip Cyyr1 Czib D130043K22Rik D16Ertd472e D17H6S53E D1Pas1 D2hgdh D330020A13Rik D3Ertd751e D430019H16Rik D430041D05Rik D5Ertd579e D630036H23Rik D630039A03Rik D630045J12Rik D7Ertd443e D8Ertd738e D930020B18Rik D930048N14Rik Daam1
Dab1 Dab2 Dab2ip Dach2 Dact1 Dact2 Dact3 Dad1 Dag1 Dagla Daglb Dalrd3 Dand5 Dap Dap3 Dapk1 Dapk2 Dapk3 Dapp1 Dars1 Dars2 Daxx Dazap1 Dazap2 Dbf4
Dbh Dbi Dbil5 Dbn1 Dbndd1 Dbndd2 Dbnl Dbp Dbr1 Dbt Dbx1 Dbx2 Dcaf1 Dcaf10 Dcaf11 Dcaf12 Dcaf12l1 Dcaf12l2 Dcaf13 Dcaf15 Dcaf17 Dcaf4 Dcaf5 Dcaf6 Dcaf7
Dcaf8 Dcakd Dcbld1 Dcbld2 Dcdc2a Dcdc2b Dchs2 Dck Dclk1 Dclk2 Dclk3 Dclre1a Dclre1c Dcp1a Dcp1b Dcp2 Dcph1 Dcps Dctd Dctn1 Dctn2 Dctn3 Dctn4 Dctn5 Dctn6
Dctpp1 Dcun1d1 Dcun1d2 Dcun1d3 Dcun1d4 Dcun1d5 Dcxr Dda1 Ddah1 Ddah2 Ddb1 Ddb2 Ddc Ddhd1 Ddhd2 Ddi2 Ddias Ddit3 Ddit4 Ddit4l Ddost Ddr1 Ddrgk1 Ddt Ddx1
Ddx10 Ddx11 Ddx17 Ddx18 Ddx19a Ddx19b Ddx20 Ddx21 Ddx23 Ddx24 Ddx25 Ddx27 Ddx31 Ddx39a Ddx3x Ddx3y Ddx4 Ddx41 Ddx42 Ddx43 Ddx46 Ddx47 Ddx49 Ddx50 Ddx51
Ddx52 Ddx54 Ddx55 Ddx56 Ddx59 Ddx6 Ddx60 Deaf1 Decr1 Decr2 Dedd Dedd2 Def8 Defb1 Defb29 Defb30 Defb42 Degs1 Degs2 Dek Dele1 Dennd10 Dennd11 Dennd1a Dennd1b
Dennd2a Dennd2b Dennd2c Dennd3 Dennd4a Dennd4b Dennd4c Dennd5a Dennd6a Dennd6b Denr Depdc1a Depdc1b Depdc5 Depdc7 Depp1 Deptor Derl1 Derl3 Derpc Des Desi1 Desi2 Det1 Dexi
Dffb Dgat1 Dgat2 Dgcr8 Dgka Dgkb Dgkd Dgke Dgkh Dgki Dgkq Dgkz Dglucy Dguok Dhcr24 Dhcr7 Dhdds Dhdh Dhodh Dhps Dhrs1 Dhrs11 Dhrs13 Dhrs3 Dhrs4
Dhrs7 Dhrs7b Dhrs9 Dhtkd1 Dhx15 Dhx16 Dhx29 Dhx30 Dhx32 Dhx34 Dhx35 Dhx36 Dhx37 Dhx38 Dhx40 Dhx57 Dhx8 Dhx9 Diablo Diaph1 Diaph2 Diaph3 Dicer1 Dido1 Dimt1
Dio1 Dio3 Dip2a Dip2b Dip2c Dipk1a Dipk1b Dipk1c Dipk2a Diras2 Dis3 Dis3l Dis3l2 Disc1 Disp1 Disp2 Dixdc1 Dkc1 Dkk1 Dkk3 Dkk4 Dlat Dlc1 Dld Dlec1
Dleu7 Dlg1 Dlg3 Dlg4 Dlg5 Dlgap1 Dlgap2 Dlgap3 Dlgap4 Dlgap5 Dlk2 Dll1 Dll3 Dll4 Dlst Dlx1 Dlx2 Dlx3 Dlx6 Dmac1 Dmac2 Dmac2l Dmap1 Dmc1 Dmd
Dmgdh Dmpk Dmrt2 Dmrt3 Dmrta2 Dmrtb1 Dmrtc1a Dmrtc2 Dmtf1 Dmtn Dmwd Dmxl1 Dmxl2 Dna2 Dnaaf1 Dnaaf10 Dnaaf19 Dnaaf2 Dnaaf3 Dnaaf5 Dnaaf6 Dnah1 Dnah14 Dnah17 Dnah2
Dnah7a Dnah7b Dnah9 Dnai1 Dnai2 Dnai4 Dnai7 Dnaja1 Dnaja2 Dnaja3 Dnaja4 Dnajb1 Dnajb11 Dnajb12 Dnajb14 Dnajb2 Dnajb3 Dnajb4 Dnajb5 Dnajb6 Dnajb9 Dnajc1 Dnajc10 Dnajc11 Dnajc12
Dnajc13 Dnajc14 Dnajc15 Dnajc17 Dnajc18 Dnajc19 Dnajc2 Dnajc21 Dnajc22 Dnajc24 Dnajc25 Dnajc27 Dnajc28 Dnajc3 Dnajc30 Dnajc4 Dnajc5 Dnajc6 Dnajc7 Dnajc8 Dnajc9 Dnal1 Dnal4 Dnali1 Dnase1
Dnase1l1 Dnase1l2 Dnase2a Dnase2b Dner Dnhd1 Dnlz Dnm1 Dnm1l Dnm2 Dnm3 Dnmt1 Dnmt3a Dnmt3b Dnmt3l Dnpep Dnph1 Dnttip1 Dnttip2 Doc2a Doc2b Dock1 Dock10 Dock11 Dock3
Dock4 Dock5 Dock6 Dock7 Dock8 Dock9 Dohh Dok2 Dok3 Dok4 Dok5 Dolk Dolpp1 Donson Dop1a Dop1b Dot1l Dpagt1 Dpcd Dpep3 Dpf1 Dpf2 Dpf3 Dph1 Dph2
Dph3 Dph5 Dph7 Dpm1 Dpm2 Dpm3 Dpp3 Dpp4 Dpp6 Dpp7 Dpp8 Dpp9 Dppa2 Dppa5a Dpy19l1 Dpy19l2 Dpy19l3 Dpy19l4 Dpy30 Dpyd Dpys Dpysl2 Dpysl3 Dpysl4 Dpysl5
Dqx1 Dr1 Dram1 Dram2 Drap1 Drc1 Drc10 Drc11 Drc11l Drc2 Drc3 Drc8 Drd1 Drd5 Drg1 Drg2 Drosha Drp2 Dsc2 Dscc1 Dse Dsel Dsg2 Dsg3 Dsn1
Dsp Dst Dstn Dstyk Dtd1 Dtd2 Dtl Dtnb Dtnbp1 Dtwd1 Dtwd2 Dtx1 Dtx2 Dtx3 Dtx3l Dtx4 Dtymk Dus1l Dus2 Dus3l Dus4l Dusp1 Dusp10 Dusp11 Dusp12
Dusp13 Dusp14 Dusp15 Dusp16 Dusp18 Dusp19 Dusp2 Dusp22 Dusp23 Dusp28 Dusp3 Dusp4 Dusp5 Dusp6 Dusp7 Dusp8 Dusp9 Dut Dux Dvl1 Dvl3 Dym Dync1h1 Dync1i1 Dync1i2

Transcription factor: Rara (retinoic acid receptor, alpha)
